Organism: Caenorhabditis elegans
Source: WormBase anatomy annotations

Genes expressed here (1):
- lin-29 (C2H2-type domain-containing protein;Zinc finger transcription factor lin-29): WBPaper00003403

Structure: B.arapaa
post-embryonic cell of pedigree B.arapaa
Identifier: WBbt:0007063
Parent terms: is a post-embryonic cell
